Gene set: sterol transport (GO:0015918)
Species: Danio rerio
Database: FishEnrichr library GO Biological Process 2018
Set type: genes annotated to a Gene Ontology biological process

Genes (9):
- apoba (apolipoprotein Ba)
- abcg4a (ATP binding cassette subfamily G member 4a)
- apoa1a (apolipoprotein A1a)
- abcg4b (ATP binding cassette subfamily G member 4b)
- stard3 (StAR related lipid transfer domain containing 3)
- abcg1 (ATP binding cassette subfamily G member 1)
- arv1 (ARV1 fatty acid homeostasis modulator)
- npc1 (Niemann-Pick disease, type C1)
- abcd1 (ATP binding cassette subfamily D member 1)
